Phenotype: Atypical behavior (part 2 of 2)
Species: Homo sapiens
Database: Human Phenotype Ontology gene annotations
Description: Atypical behavior is an abnormality in a person's actions that can be controlled or modulated by the will of the individual. While abnormal behaviors can be difficult to control, they are distinct from other abnormal actions that cannot be affected by the individual's will.
Identifier: HP:0000708
Synonyms: Behavioral abnormality; Behavioral changes; Behavioral disorders; Behavioral disturbances; Behavioral problems; Behavioral symptoms
Parent terms: is a Abnormality of mental function
Child terms with annotated genes: Pseudobulbar affect (3); Abnormal sexual behavior (48); Abnormal social behavior (194); Diagnostic behavioral phenotype (749); Impairment in personality functioning (254); Impaired executive functioning (16); Non-epileptic seizure (1); Excessive shyness (12); Abnormal relationship (18); Reduced impulse control (2); Sensory behavioral abnormality (370); Abnormal play (4); Recurrent maladaptive behavior (1058); Abnormal demeanor (47); Echophenomenon (317)
Further genes annotated only to more specific terms: 1188

Genes with this phenotype in their diseases, continued:
- MKKS: Bardet-Biedl syndrome (ORPHA:110, frequent)
- MKRN3: Prader-Willi syndrome (OMIM:176270, frequent)
- MKRN3-AS1: Prader-Willi syndrome (OMIM:176270, frequent)
- MKS1: Bardet-Biedl syndrome (ORPHA:110, frequent)
- MLC1: Megalencephalic leukoencephalopathy with subcortical cysts (ORPHA:2478, frequent)
- MLH1 (mutL homolog 1): Lynch syndrome (ORPHA:144, frequent)
- MLXIPL: Williams-Beuren syndrome (OMIM:194050, frequent)
- MMACHC: Methylmalonic acidemia with homocystinuria, type cblC (ORPHA:79282, occasional)
- MMADHC: Methylmalonic acidemia with homocystinuria, type cblD (ORPHA:79283, very frequent)
- MMP23B (matrix metallopeptidase 23B): 1p36 deletion syndrome (ORPHA:1606, frequent)
- MSH2 (mutS homolog 2): Lynch syndrome (ORPHA:144, frequent)
- MSH6: Lynch syndrome (ORPHA:144, frequent)
- MSL3: Basilicata-Akhtar syndrome (OMIM:301032, 9/14)
- MSX1: Isolated cleft lip (ORPHA:199302, occasional)
- MT-TL2: Alternating hemiplegia of childhood (ORPHA:2131, frequent)
- MTHFR: Homocystinuria due to methylene tetrahydrofolate reductase deficiency (ORPHA:395, very frequent); homocystinuria due to methylene tetrahydrofolate reductase deficiency (OMIM:236250)
- MTRR: Methylcobalamin deficiency type cblE (ORPHA:2169, occasional)
- MUTYH: Familial colorectal cancer Type X (ORPHA:440437, frequent)
- NAA10: Ogden syndrome (ORPHA:276432, occasional)
- NAGS: Hyperammonemia due to N-acetylglutamate synthase deficiency (ORPHA:927, very rare)
- NAXD: NAD(P)HX dehydratase deficiency (OMIM:618321, 1/6)
- NAXE: NAD(P)HX epimerase deficiency (ORPHA:555407, occasional)
- NDN: Prader-Willi syndrome due to maternal uniparental disomy of chromosome 15 (ORPHA:98754, frequent); Prader-Willi syndrome due to paternal deletion of 15q11q13 type 2 (ORPHA:177904, frequent); Prader-Willi syndrome due to paternal deletion of 15q11q13 type 1 (ORPHA:177901, frequent); 1 more
- NDP: Norrie disease (ORPHA:649, occasional)
- NECAP1: Non-specific early-onset epileptic encephalopathy (ORPHA:442835, occasional)
- NECTIN1: Isolated cleft lip (ORPHA:199302, occasional)
- NEFH: Amyotrophic lateral sclerosis (ORPHA:803, frequent)
- NEK1: Amyotrophic lateral sclerosis (ORPHA:803, frequent)
- NF1 (neurofibromin 1): 17q11 microdeletion syndrome (ORPHA:97685, frequent)
- NHS: Nance-Horan syndrome (ORPHA:627, occasional)
- NIPA1: 15q11.2 microdeletion syndrome (ORPHA:261183, frequent)
- NIPA2: 15q11.2 microdeletion syndrome (ORPHA:261183, frequent)
- NODAL: Midline interhemispheric variant of holoprosencephaly (ORPHA:93926, frequent); Lobar holoprosencephaly (ORPHA:93924, frequent); Alobar holoprosencephaly (ORPHA:93925, frequent); 1 more
- NOTCH2NLC: Neuronal intranuclear inclusion disease (ORPHA:2289, frequent); neuronal intranuclear inclusion disease (OMIM:603472, 12/56)
- NOTCH3: cerebral arteriopathy, autosomal dominant, with subcortical infarcts and leukoencephalopathy, type 1 (OMIM:125310)
- NPAP1: Prader-Willi syndrome (OMIM:176270, frequent)
- NPAT (nuclear protein, coactivator of histone transcription): Familial colorectal cancer Type X (ORPHA:440437, frequent)
- NPHP1: Bardet-Biedl syndrome (ORPHA:110, frequent)
- NPRL2: Familial focal epilepsy with variable foci (ORPHA:98820, occasional)
- NPRL3: Familial focal epilepsy with variable foci (ORPHA:98820, occasional)
- NR3C1: Cushing disease (ORPHA:96253, frequent)
- NR4A2: Developmental delay-language impairment-dopa responsive dystonia-parkinsonism syndrome due to 2q24 microdeletion (ORPHA:1617, very frequent)
- NRAS: Large/giant congenital melanocytic nevus (ORPHA:626, occasional)
- NSD1: Sotos syndrome (ORPHA:821, frequent); 5q35 microduplication syndrome (ORPHA:228415, frequent)
- NSDHL: CK syndrome (ORPHA:251383, frequent)
- NTRK2: Non-specific early-onset epileptic encephalopathy (ORPHA:442835, occasional)
- NUS1: Non-specific early-onset epileptic encephalopathy (ORPHA:442835, occasional)
- OCA2: Prader-Willi syndrome due to maternal uniparental disomy of chromosome 15 (ORPHA:98754, frequent); Prader-Willi syndrome due to paternal deletion of 15q11q13 type 2 (ORPHA:177904, frequent); Prader-Willi syndrome due to paternal deletion of 15q11q13 type 1 (ORPHA:177901, frequent)
- ODC1: Global developmental delay-alopecia-macrocephaly-facial dysmorphism-structural brain anomalies syndrome (ORPHA:544488, occasional)
- OPTN: Amyotrophic lateral sclerosis (ORPHA:803, frequent)
- PACS2: Non-specific early-onset epileptic encephalopathy (ORPHA:442835, occasional)
- PARS2: Non-specific early-onset epileptic encephalopathy (ORPHA:442835, occasional)
- PCDH19 (protocadherin 19): PCDH19 clustering epilepsy (ORPHA:714652, frequent)
- PDE11A (phosphodiesterase 11A): Carney complex (ORPHA:1359, occasional)
- PDPN: 1p36 deletion syndrome (ORPHA:1606, frequent)
- PEX1 (peroxisomal biogenesis factor 1): Infantile Refsum disease (ORPHA:772, frequent)
- PEX10: Infantile Refsum disease (ORPHA:772, frequent)
- PEX11B: Infantile Refsum disease (ORPHA:772, frequent)
- PEX12: Infantile Refsum disease (ORPHA:772, frequent)
- PEX13: Infantile Refsum disease (ORPHA:772, frequent)
- PEX14: Infantile Refsum disease (ORPHA:772, frequent)
- PEX16: Infantile Refsum disease (ORPHA:772, frequent)
- PEX19: Infantile Refsum disease (ORPHA:772, frequent)
- PEX2: Infantile Refsum disease (ORPHA:772, frequent)
- PEX26: Infantile Refsum disease (ORPHA:772, frequent)
- PEX3: Infantile Refsum disease (ORPHA:772, frequent)
- PEX5: Infantile Refsum disease (ORPHA:772, frequent)
- PEX6: Infantile Refsum disease (ORPHA:772, frequent)
- PFN1: Amyotrophic lateral sclerosis (ORPHA:803, frequent)
- PHGDH: 3-phosphoglycerate dehydrogenase deficiency, infantile/juvenile form (ORPHA:79351, occasional)
- PIK3CA: Lynch syndrome (ORPHA:144, frequent)
- PLA2G6: PLA2G6-related neurodegeneration, infantile-onset (ORPHA:35069, occasional)
- PLCH1: Alobar holoprosencephaly (ORPHA:93925, frequent)
- PMS1: Lynch syndrome (ORPHA:144, frequent)
- PMS2: Lynch syndrome (ORPHA:144, frequent)
- PNP: purine nucleoside phosphorylase deficiency (OMIM:613179); Purine nucleoside phosphorylase deficiency (ORPHA:760, occasional)
- PNPLA6: Cerebellar ataxia-hypogonadism syndrome (ORPHA:1173, occasional)
- POLD1: Familial colorectal cancer Type X (ORPHA:440437, frequent)
- POLE: Familial colorectal cancer Type X (ORPHA:440437, frequent)
- POLG: Recessive mitochondrial ataxia syndrome (ORPHA:94125, frequent)
- PPOX: Variegate porphyria (ORPHA:79473, frequent)
- PPP2R2B: Spinocerebellar ataxia type 12 (ORPHA:98762, occasional)
- PPP3CA: Non-specific early-onset epileptic encephalopathy (ORPHA:442835, occasional)
- PRDM16: 1p36 deletion syndrome (ORPHA:1606, frequent)
- PRDM8: PRDM8-related progressive myoclonus epilepsy (ORPHA:324290, frequent)
- PRKAR1A (protein kinase cAMP-dependent type I regulatory subunit alpha): Carney complex (ORPHA:1359, occasional)
- PRKCZ: 1p36 deletion syndrome (ORPHA:1606, frequent)
- PRNP: Huntington disease-like 1 (ORPHA:157941, frequent); Familial Alzheimer-like prion disease (ORPHA:280397, very frequent)
- PRPH: Amyotrophic lateral sclerosis (ORPHA:803, frequent)
- PSEN1: Progressive non-fluent aphasia (ORPHA:100070, occasional); Behavioral variant of frontotemporal dementia (ORPHA:275864, very frequent)
- PSMC3: Ebstein-Bezieau neurodevelopmental syndrome (OMIM:621539, 9/18)
- PSMD12: 17q24.2 microdeletion syndrome (ORPHA:529962, frequent)
- PTBP1: STAD syndrome (OMIM:621495, 1/17)
- PTCH1: Midline interhemispheric variant of holoprosencephaly (ORPHA:93926, frequent); Lobar holoprosencephaly (ORPHA:93924, frequent); Alobar holoprosencephaly (ORPHA:93925, frequent); 1 more
- PWAR1: Prader-Willi syndrome (OMIM:176270, frequent)
- PWRN1 (Prader-Willi region non-protein coding RNA 1): Prader-Willi syndrome (OMIM:176270, frequent)
- RAC1: Microcephaly-corpus callosum and cerebellar vermis hypoplasia-facial dysmorphism-intellectual disability syndrome (ORPHA:500159, frequent)
- RAF1: Large/giant congenital melanocytic nevus (ORPHA:626, occasional)
- RAI1: PMP22-RAI1 contiguous gene duplication syndrome (ORPHA:477817, frequent); Smith-Magenis syndrome (OMIM:182290, frequent)
- RELN: Epilepsy with auditory features (ORPHA:101046, very rare)
- RERE: 1p36 deletion syndrome (ORPHA:1606, frequent); RERE-related neurodevelopmental syndrome (ORPHA:494344, occasional)
- RHOBTB2 (Rho related BTB domain containing 2): Alternating hemiplegia of childhood (ORPHA:2131, frequent)
- RLIM: intellectual disability, X-linked 61 (OMIM:300978)
- RNF216: Cerebellar ataxia-hypogonadism syndrome (ORPHA:1173, occasional)
- RORB: epilepsy, idiopathic generalized, susceptibility to, 15 (OMIM:618357, very rare)
- RPS20: Familial colorectal cancer Type X (ORPHA:440437, frequent)
- RPS6KA3: Coffin-Lowry syndrome (ORPHA:192, occasional)
- RREB1 (ras responsive element binding protein 1): 22q11.2 deletion syndrome (ORPHA:567, occasional)
- SACS: Autosomal recessive spastic ataxia of Charlevoix-Saguenay (ORPHA:98, occasional)
- SATB1: developmental delay with dysmorphic facies and dental anomalies (OMIM:619228, 24/34)
- SATB2: SATB2-associated syndrome due to a pathogenic variant (ORPHA:576283, frequent); SATB2-associated syndrome due to a chromosomal rearrangement (ORPHA:251028, frequent)
- SBDS (SBDS ribosome maturation factor): Shwachman-Diamond syndrome (ORPHA:811, frequent)
- SCAPER: Bardet-Biedl syndrome (ORPHA:110, frequent)
- SCLT1: Bardet-Biedl syndrome (ORPHA:110, frequent)
- SCN1A: Lennox-Gastaut syndrome (ORPHA:2382, frequent); Non-specific early-onset epileptic encephalopathy (ORPHA:442835, occasional)
- SCN2A: Alternating hemiplegia of childhood (ORPHA:2131, frequent)
- SCN3A: Familial focal epilepsy with variable foci (ORPHA:98820, occasional); Non-specific early-onset epileptic encephalopathy (ORPHA:442835, occasional)
- SCN8A: Non-specific early-onset epileptic encephalopathy (ORPHA:442835, occasional)
- SDCCAG8: Bardet-Biedl syndrome (ORPHA:110, frequent)
- SEC24C: 22q11.2 deletion syndrome (ORPHA:567, occasional)
- SEMA4A: Familial colorectal cancer Type X (ORPHA:440437, frequent)
- SH2B1: Proximal 16p11.2 microdeletion syndrome (ORPHA:261197, very frequent)
- SHANK3: Phelan-McDermid syndrome (OMIM:606232, 21/23)
- SHH (sonic hedgehog signaling molecule): Midline interhemispheric variant of holoprosencephaly (ORPHA:93926, frequent); Lobar holoprosencephaly (ORPHA:93924, frequent); Alobar holoprosencephaly (ORPHA:93925, frequent); 1 more
- SIGMAR1: Juvenile amyotrophic lateral sclerosis (ORPHA:300605, occasional)
- SIM1: SIM1-related Prader-Willi-like syndrome (ORPHA:398079, frequent)
- SIN3A: 15q24 microdeletion syndrome (ORPHA:94065, frequent)
- SIX3: Midline interhemispheric variant of holoprosencephaly (ORPHA:93926, frequent); Lobar holoprosencephaly (ORPHA:93924, frequent); Alobar holoprosencephaly (ORPHA:93925, frequent); 1 more
- SKI (SKI proto-oncogene): 1p36 deletion syndrome (ORPHA:1606, frequent)
- SLC13A5: Non-specific early-onset epileptic encephalopathy (ORPHA:442835, occasional)
- SLC1A2: Non-specific early-onset epileptic encephalopathy (ORPHA:442835, occasional)
- SLC1A3 (solute carrier family 1 member 3): Alternating hemiplegia of childhood (ORPHA:2131, frequent)
- SLC2A1 (solute carrier family 2 member 1): Alternating hemiplegia of childhood (ORPHA:2131, frequent)
- SLC38A3: Non-specific early-onset epileptic encephalopathy (ORPHA:442835, occasional); developmental and epileptic encephalopathy 102 (OMIM:619881, 6/10)
- SLC45A1: intellectual developmental disorder with neuropsychiatric features (OMIM:617532)
- SLC46A1: Hereditary folate malabsorption (ORPHA:90045, frequent)
- SMAD4: Myhre syndrome (ORPHA:2588, occasional)
- SMARCA4: Coffin-Siris syndrome (ORPHA:1465, frequent)
- SMARCB1 (SWI/SNF related BAF chromatin remodeling complex subunit B1): Coffin-Siris syndrome (ORPHA:1465, frequent)
- SMARCC2: Coffin-Siris syndrome (ORPHA:1465, frequent)
- SMARCD1: Coffin-Siris syndrome (ORPHA:1465, frequent)
- SMARCE1 (SWI/SNF related BAF chromatin remodeling complex subunit E1): Coffin-Siris syndrome (ORPHA:1465, frequent)
- SMC1A: Semilobar holoprosencephaly (ORPHA:220386, frequent)
- SMPD1: Chronic visceral acid sphingomyelinase deficiency (ORPHA:77293, very rare)
- SNHG14: Prader-Willi syndrome (OMIM:176270, frequent)
- SNORD115-1 (small nucleolar RNA, C/D box 115-1): Prader-Willi syndrome (OMIM:176270, frequent)
- SNORD116-1: Prader-Willi syndrome (OMIM:176270, frequent)
- SNRPN: Prader-Willi syndrome due to maternal uniparental disomy of chromosome 15 (ORPHA:98754, frequent); Prader-Willi syndrome due to paternal deletion of 15q11q13 type 2 (ORPHA:177904, frequent); Prader-Willi syndrome due to paternal deletion of 15q11q13 type 1 (ORPHA:177901, frequent); 3 more
- SOD1: Amyotrophic lateral sclerosis (ORPHA:803, frequent)
- SORD: Juvenile amyotrophic lateral sclerosis (ORPHA:300605, occasional)
- SOX11: Coffin-Siris syndrome (ORPHA:1465, frequent)
- SOX4: Coffin-Siris syndrome (ORPHA:1465, frequent)
- SOX5: Large/giant congenital melanocytic nevus (ORPHA:626, occasional)
- SPEN: 1p36 deletion syndrome (ORPHA:1606, frequent)
- SPG11: Autosomal recessive spastic paraplegia type 11 (ORPHA:2822, frequent); Juvenile amyotrophic lateral sclerosis (ORPHA:300605, occasional)
- SPR: Dopa-responsive dystonia due to sepiapterin reductase deficiency (ORPHA:70594, frequent)
- SPRED1: Legius syndrome (ORPHA:137605, frequent)
- SPTBN1: developmental delay, impaired speech, and behavioral abnormalities (OMIM:619475, 4/29)
- SPTLC1: Juvenile amyotrophic lateral sclerosis (ORPHA:300605, occasional)
- SPTLC2: Juvenile amyotrophic lateral sclerosis (ORPHA:300605, occasional)
- SQSTM1: Frontotemporal dementia with motor neuron disease (ORPHA:275872, frequent); Amyotrophic lateral sclerosis (ORPHA:803, frequent); Behavioral variant of frontotemporal dementia (ORPHA:275864, very frequent)
- SRCAP: developmental delay, hypotonia, musculoskeletal defects, and behavioral abnormalities (OMIM:619595, 18/30)
- STAG2: Alobar holoprosencephaly (ORPHA:93925, frequent); Semilobar holoprosencephaly (ORPHA:220386, frequent)
- STAT4: Behçet disease (ORPHA:117, occasional)
- STIL: Midline interhemispheric variant of holoprosencephaly (ORPHA:93926, frequent); Lobar holoprosencephaly (ORPHA:93924, frequent); Alobar holoprosencephaly (ORPHA:93925, frequent); 1 more
- STXBP1 (syntaxin binding protein 1): 9q33.3q34.11 microdeletion syndrome (ORPHA:495818, frequent)
- SUCLA2 (succinate-CoA ligase ADP-forming subunit beta): Mitochondrial DNA depletion syndrome, encephalomyopathic form with methylmalonic aciduria (ORPHA:1933, very frequent)
- SYNE1: Juvenile amyotrophic lateral sclerosis (ORPHA:300605, occasional)
- SYNGAP1: Non-specific early-onset epileptic encephalopathy (ORPHA:442835, occasional); SYNGAP1-related developmental and epileptic encephalopathy (ORPHA:544254, frequent)
- SYNJ1: Non-specific early-onset epileptic encephalopathy (ORPHA:442835, occasional)
- SZT2: Non-specific early-onset epileptic encephalopathy (ORPHA:442835, occasional)
- TAF11: Isolated cleft lip (ORPHA:199302, occasional)
- TAF15: Amyotrophic lateral sclerosis (ORPHA:803, frequent)
- TARDBP: Frontotemporal dementia with motor neuron disease (ORPHA:275872, frequent); Juvenile amyotrophic lateral sclerosis (ORPHA:300605, occasional); Amyotrophic lateral sclerosis (ORPHA:803, frequent)
- TAT: Tyrosinemia type 2 (ORPHA:28378, frequent)
- TBK1: Frontotemporal dementia with motor neuron disease (ORPHA:275872, frequent); Amyotrophic lateral sclerosis (ORPHA:803, frequent)
- TBP: Spinocerebellar ataxia type 17 (ORPHA:98759, frequent)
- TBR1: Developmental delay-language impairment-dopa responsive dystonia-parkinsonism syndrome due to 2q24 microdeletion (ORPHA:1617, very frequent)
- TBX1: 22q11.2 deletion syndrome (ORPHA:567, occasional)
- TBX4: 17q23.1q23.2 microdeletion syndrome (ORPHA:261279, occasional)
- TGFBR2: Lynch syndrome (ORPHA:144, frequent)
- TGIF1: Midline interhemispheric variant of holoprosencephaly (ORPHA:93926, frequent); Lobar holoprosencephaly (ORPHA:93924, frequent); Alobar holoprosencephaly (ORPHA:93925, frequent); 1 more
- THOC2 (THO complex subunit 2): X-linked intellectual disability-short stature-overweight syndrome (ORPHA:457240, frequent); intellectual developmental disorder, X-linked, syndromic, Kumar type (OMIM:300957, 15/38)
- TIMM8A: deafness dystonia syndrome (OMIM:304700); Mohr-Tranebjaerg syndrome (ORPHA:52368, frequent)
- TLR4: Behçet disease (ORPHA:117, occasional)
- TMEM106B (transmembrane protein 106B): Progressive non-fluent aphasia (ORPHA:100070, occasional); Behavioral variant of frontotemporal dementia (ORPHA:275864, very frequent)
- TMEM138: Joubert syndrome with oculorenal defect (ORPHA:2318, frequent)
- TMEM216: Joubert syndrome with oculorenal defect (ORPHA:2318, frequent)
- TMEM231 (transmembrane protein 231): Joubert syndrome with oculorenal defect (ORPHA:2318, frequent)
- TMEM237: Joubert syndrome with oculorenal defect (ORPHA:2318, frequent)
- TMEM240: Spinocerebellar ataxia type 21 (ORPHA:98773, frequent)
- TNFRSF1A: Tumor necrosis factor receptor 1 associated periodic syndrome (ORPHA:32960, occasional)
- TP53: Cushing disease (ORPHA:96253, frequent)
- TP63: Isolated cleft lip (ORPHA:199302, occasional)
- TRAK1: Non-specific early-onset epileptic encephalopathy (ORPHA:442835, occasional)
- TREM2: Amyotrophic lateral sclerosis (ORPHA:803, frequent); Progressive non-fluent aphasia (ORPHA:100070, occasional); Nasu-Hakola disease (ORPHA:2770, very frequent); 1 more
- TREX1 (three prime repair exonuclease 1): retinal vasculopathy with cerebral leukoencephalopathy and systemic manifestations (OMIM:192315); Retinal vasculopathy with cerebral leukoencephalopathy and systemic manifestations (ORPHA:247691, frequent)
- TRIM32: Bardet-Biedl syndrome (ORPHA:110, frequent)
- TRIO: Micrognathia-recurrent infections-behavioral abnormalities-mild intellectual disability syndrome (ORPHA:476126, frequent)
- TRMT2B: Juvenile amyotrophic lateral sclerosis (ORPHA:300605, occasional)
- TSC1: Tuberous sclerosis complex (ORPHA:805, very frequent)
- TSC2: Tuberous sclerosis complex (ORPHA:805, very frequent)
- TTC8: Bardet-Biedl syndrome (ORPHA:110, frequent)
- TTI2: Severe intellectual disability-short stature-behavioral abnormalities-facial dysmorphism syndrome (ORPHA:391307, frequent)
- TUBG1: 15q11.2 microdeletion syndrome (ORPHA:261183, frequent)
- TYROBP: Nasu-Hakola disease (ORPHA:2770, very frequent)
- UBA5: Non-specific early-onset epileptic encephalopathy (ORPHA:442835, occasional)
- UBAC2: Behçet disease (ORPHA:117, occasional)
- UBE3A (ubiquitin protein ligase E3A): Angelman syndrome due to imprinting defect in 15q11-q13 (ORPHA:411515, occasional)
- UBE4B: 1p36 deletion syndrome (ORPHA:1606, frequent)
- UBQLN2: Juvenile amyotrophic lateral sclerosis (ORPHA:300605, occasional); Amyotrophic lateral sclerosis (ORPHA:803, frequent)
- UBTF: Childhood-onset motor and cognitive regression syndrome with extrapyramidal movement disorder (ORPHA:500180, very frequent)
- UFD1: 22q11.2 deletion syndrome (ORPHA:567, occasional)
- UFSP2: Non-specific early-onset epileptic encephalopathy (ORPHA:442835, occasional)
- UNC13A: Amyotrophic lateral sclerosis (ORPHA:803, frequent)
- UPF3B: Lujan-Fryns syndrome (ORPHA:776, very frequent)
- USP27X (ubiquitin specific peptidase 27 X-linked): intellectual developmental disorder, X-linked 105 (OMIM:300984)
- USP48: Cushing disease (ORPHA:96253, frequent)
- USP8: Cushing disease (ORPHA:96253, frequent)
- VAMP2: neurodevelopmental disorder with hypotonia and autistic features with or without hyperkinetic movements (OMIM:618760, 3/5)
- VAPB: Amyotrophic lateral sclerosis (ORPHA:803, frequent)
- VCP: Frontotemporal dementia with motor neuron disease (ORPHA:275872, frequent); Amyotrophic lateral sclerosis (ORPHA:803, frequent); Progressive non-fluent aphasia (ORPHA:100070, occasional); 2 more
- VPS13A: Choreoacanthocytosis (ORPHA:2388, frequent)
- WAC: Facial dysmorphism-developmental delay-behavioral abnormalities syndrome due to 10p11.21p12.31 microdeletion (ORPHA:284169, very frequent); DeSanto-Shinawi syndrome due to WAC point mutation (OMIM:616708, 5/6); Facial dysmorphism-developmental delay-behavioral abnormalities syndrome due to WAC point mutation (ORPHA:466950, very frequent)
- WDPCP: Bardet-Biedl syndrome (ORPHA:110, frequent)
- WFS1 (wolframin ER transmembrane glycoprotein): Wolfram syndrome 1 (OMIM:222300); Wolfram syndrome (ORPHA:3463, occasional)
- YWHAG: Non-specific early-onset epileptic encephalopathy (ORPHA:442835, occasional)
- YY1: Gabriele-de Vries syndrome (ORPHA:506358, frequent); Insulinoma (ORPHA:97279, frequent)
- ZDHHC9 (zDHHC palmitoyltransferase 9): intellectual developmental disorder, X-linked, syndromic, Raymond type (OMIM:300799, occasional); Lujan-Fryns syndrome (ORPHA:776, very frequent)
- ZEB2: Large/giant congenital melanocytic nevus (ORPHA:626, occasional)
- ZFYVE26: Kjellin syndrome (ORPHA:100996, occasional)
- ZIC2: Midline interhemispheric variant of holoprosencephaly (ORPHA:93926, frequent); Lobar holoprosencephaly (ORPHA:93924, frequent); Alobar holoprosencephaly (ORPHA:93925, frequent); 1 more
- ZMYM3: intellectual developmental disorder, X-linked 112 (OMIM:301111, 5/8)
- ZNF365: Narcolepsy type 2 (ORPHA:83465, occasional)
- ZNF423: Joubert syndrome with oculorenal defect (ORPHA:2318, frequent)

Genes in whose patients this phenotype was looked for and not seen (2):
- CACHD1 : Davis-Wells syndrome (OMIM:621566, 0/3)
- TUBA4A (tubulin alpha 4a): spastic ataxia 11, autosomal dominant (OMIM:621226, 0/12)
